Thioguanine
Homo sapiens, Enrichr library MAGMA Drugs and Diseases

Set type: genes mapped to variants associated with a trait
Resource: https://github.com/nybell/drugsets/tree/main/DATA/GENESETS

Genes (25):
ABCC4, ACHE, AR, BMP7, DOK5, EHMT2, GATA3, GDA, GGH, HBB, HPGD, IDH1, IMPDH1, IMPDH2, KDM4A, MGMT, MYC, NAT1, NFE2L2, NT5C2, NUDT15, PAX8, PRPS1, TPM3, TPMT
